Organism: Mus musculus
Source: Enrichr library MGI Mammalian Phenotype Level 3
Set type: genes associated with a phenotype

Genes (211):
Abcc3, Abcc4, Adcy1, Adcy8, Adora1, Adora2a, Aff2, Ager, Agtr2, Apoe, Arrb2, Arx, Asic3, Aspa, Atp1a2, B3gnt3, Bace1, Bambi, Bbs2, Bbs4, Bdkrb1, Bhlhe22, Brsk1, Cacna1a, Cacna1b,
Cacna1c, Calca, Camk4, Capn7, Cckbr, Cdh8, Cdk5, Cdk5r1, Chrm2, Chrna4, Chrnb2, Clcn6, Cnr1, Cpe, Csrp2, Ctsc, Dbh, Dclk1, Dlg2, Dlg4, Drgx, Dst, E2f1, Ednrb, Nbl1,
Erbb3, Erbin, Esr1, Esr2, F2rl1, Faah, Flnc, Fmr1, Frzb, Fxr2, Gabbr1, Gabbr2, Gabra4, Gabrr1, Galr2, Glra3, Gna11, Gnao1, Gnaz, Gpr3, Gria1, Gria2, Gria3, Gria4, Grik1,
Grik5, Grk5, Hdac4, Hdc, Hmox2, Hoxb1, Hoxb13, Hoxb8, Hprt1, Htr1f, Htr3a, Htr7, Ifngr1, Il10, Il6, Kcna1, Kcna6, Kcnd2, Kcnip3, Kif1a, Kif1b, Klf7, L1cam, Lep, Lgals1,
Lmo7, Lxn, Madd, MANR1, Map1b, Mapk6, Mc1r, Mecp2, Mgll, Mmp24, Mmp9, Morph1, Morph2, Morph3, Morph4, Mrgprd, Musk, Myog, Nav2, Nbea, Ndn, Ndufs4, Ngf, Nmur1, Nmur2,
Noan1, Noan2, Nociq1, Nociq2, Nos2, Npb, Npepps, Nr2f6, Nrg1, Ntrk1, Ntsr1, Ntsr2, Oprd1, Oprk1, Oprl1, Oprm1, Osm, P2rx3, P2rx7, Pain1, Pcsk2, Pdyn, Penk-rs, Pirt, Pitx3,
Plcb3, Pnoc, Pomc, Ppard, Ppm1f, Ppp1r14c, Prkar1b, Prkcg, Prlhr, Prokr1, Prx, Ptgds, Ptger1, Ptger3, Ptges, Ptgir, Ptgs1, Ptgs2, Ptprg, Ptprz1, Rac3, Rgs4, RGSC796, Ryr1, S100a10,
S100b, Scn10a, Scn11a, Sema6c, Sephs1, Spp1, Slc12a5, Slc17a6, Slc17a7, Slc40a1, Slc5a7, Slc6a2, Slc6a4, Slc6a9, Slc7a7, Smn1, Snap25, Sstr4, Stoml3, Tac1, Tacr1, Tamalin, Tlr4, TMGC38, Tph1,
Tpnr1, Tpp1, Trpa1, Trpm8, Trpv1, Trpv3, Trpv4, Tshz3, Uchl1, Ucp2, Wfs1

Gene list: MP0001968 abnormal touch/ nociception
